embryonic/larval ganglionic tracheal branch 4
Drosophila melanogaster, FlyBase phenotype annotations (phenotypic class, or the anatomical structure affected)

Any embryonic/larval ganglionic tracheal branch (FBbt:00000325) that is part of some tracheal metamere 4 (FBbt:00005029).

Identifier: FBbt:00000330
Synonyms: GB4
Parent terms: is a embryonic/larval ganglionic tracheal branch; part of tracheal metamere 4

Genes whose perturbation gives this phenotype (2):
- tkv (thickveins): tkv<8> (embryonic stage) PMID:7720555
- unpg (unplugged): unpg<r37> PMID:8582298; unpg<r1> PMID:8582298; unpg<r225> PMID:8582298
